Organism: Homo sapiens
Source: Harmonizome dataset Pathway Commons Protein-Protein Interactions
Set type: interacting protein
Association: protein-protein associations from low-throughput or high-throughput protein-protein interaction data
Measurement: association by data aggregation

Genes (36):
CBX3, CBX5, CDC45, E2F6, EHMT2, ETV6, ETV7, H1-4, H1-5, H3C2, H4C6, HDAC1, HDAC2, KDM5C, KMT5A, MAX, MCM2, MCM3, MCM4, MCM5, MCM6, MCM7, MGA, NCOR1, NRF1,
PCNA, RB1, REST, RING1, RNF2, RPS27A, SETD7, TFDP1, TP53, UBC, VCP

Gene set: L3MBTL1
l(3)mbt-like 1 (Drosophila). This gene represents a polycomb group gene. The encoded protein functions to regulate gene activity, likely via chromatin modification. The encoded protein may also be necessary for mitosis. Alternatively spliced transcript variants encoding different isoforms have been identified.[provided by RefSeq, Sep 2010] (NCBI Entrez Gene Database, 26013)
Link: http://www.ncbi.nlm.nih.gov/gene/26013
